Organism: Homo sapiens
Source: Enrichr library Rummagene kinases
Set type: gene sets mined from supplementary tables of open-access papers
Resource: https://rummagene.com/

Genes (149):
TMEM184B, L3MBTL2, CHADL, GRAP2, ENTHD1, SNU13, RFPL2, TMPRSS6, RANGAP1, PICK1, RBFOX2, H1-0, PVALB, TNRC6B, TOB2, MGAT3, SLC5A4, XRCC6, KDELR3, GALR3, NPTXR, CARD10, HMOX1, CENPM, RFPL1,
PDXP, MEI1, APOL4, SLC5A1, KCTD17, GGA1, FOXRED2, SOX10, NOL12, TRIOBP, MCHR1, APOL2, WBP2NL, ACO2, MB, EIF3D, APOBEC3H, RASD2, CACNG2, APOL6, MPST, MICALL1, MYH9, APOL1, TPTEP2-CSNK1E,
CSNK1E, NAGA, CCDC134, SYNGR1, APOBEC3G, APOL3, APOBEC3F, TNFRSF13C, BPIFC, HMGXB4, SUN2, TOM1, PRR14L, ISX, XPNPEP3, ADSL, PHF5A, LARGE1, SH3BP1, SYN3, ST13P5, NDUFA6, RTCB, SMIM45, DRG1,
DEPDC5, LGALS1, ANKRD54, DDX17, IL2RB, TOMM22, SFI1, PISD, POLR3H, MRTFA, RBX1, PLA2G6, C1QTNF6, SLC16A8, GTPBP1, APOBEC3B, SACK1F, DNAJB7, ATF4, MCM5, EP300, EIF4ENIF1, RFPL3, TEF, CSDC2,
CACNA1I, PATZ1, SGSM3, CBX7, RFPL4AL1, PHETA2, PDGFB, LGALS2, GCAT, CBY1, SMDT1, DESI1, BAIAP2L2, FBXO7, TXN2, SHISA8, TAB1, KCNJ4, CSF2RB, SLC25A17, CDC42EP1, IFT27, POLR2F, TST, RAC2,
ST13, APOBEC3D, TIMP3, RPL3, RPS19BP1, NCF4, ST13P4, DMC1, JOSD1, PIK3IP1, RFPL4A, MFNG, ELFN2, DNAL4, YWHAH, SREBF2, ZC3H7B, MAFF, CYTH4, CBX6, SSTR3, EIF3L, MIEF1, PMM1

Gene set: PMC5189935-pmed.1002201.s013.xlsx-HR HER2- Deletion-22Q12 2 ERBB2
Study: PMC5189935
